Gene set: PMC12227274-CUP-52-523-s001.pdf-3-NR6A1_NR6A1
Species: Homo sapiens
Database: Harmonizome dataset Rummagene Transcription Factor Associations 2026
Study: PMC12227274
Set type: transcription factor
Association: gene-transcription factor associations from automated text-mining of biomedical literature
Measurement: association by text-mining

Genes (17):
- NRG1 (neuregulin 1)
- NSD1 (nuclear receptor binding SET domain protein 1)
- NSD2 (nuclear receptor binding SET domain protein 2)
- NSD3 (nuclear receptor binding SET domain protein 3)
- NT5C2 (5'-nucleotidase, cytosolic II)
- NTF3 (neurotrophin 3)
- NTF4 (neurotrophin 4)
- NTRK1 (neurotrophic receptor tyrosine kinase 1)
- NTRK2 (neurotrophic receptor tyrosine kinase 2)
- NTRK3 (neurotrophic receptor tyrosine kinase 3)
- NUMA1 (nuclear mitotic apparatus protein 1)
- NUP107 (nucleoporin 107)
- NUP214 (nucleoporin 214)
- NUP98 (nucleoporin 98 and 96 precursor)
- NUTM1 (NUT midline carcinoma family member 1)
- NUTM2A (NUT family member 2A)
- NUTM2B (NUT family member 2B)
